carotene catabolic process
Xenopus tropicalis, Gene Ontology annotations

The chemical reactions and pathways resulting in the breakdown of carotenes, hydrocarbon carotenoids.

Identifier: GO:0016121
Synonyms: carotene breakdown; carotene catabolism; carotene degradation
Parent terms: is a carotene metabolic process; is a terpene catabolic process
Aspect: biological process
Evidence codes: IBA biological aspect of ancestor

Genes annotated directly (3):
- bco1 (beta-carotene oxygenase 1): involved in, IBA
- bco2 (beta-carotene oxygenase 2): involved in, IBA
- bco2l (Putative ortholog of beta,beta-carotene 9',10'-dioxygenase (EC 1.14.99.-) (Beta-carotene dioxygenase 2) (B-diox-II), 1 of 1): involved in, IBA
